eosinophil chemotaxis (GO:0048245)
Homo sapiens, miEAA, GO Annotations indirect mature

microRNAs (220):
hsa-miR-6794-5p, hsa-miR-4284, hsa-miR-3122, hsa-miR-3689a-3p, hsa-miR-5190, hsa-miR-6780a-5p, hsa-miR-619-5p, hsa-miR-4731-5p, hsa-miR-4768-3p, hsa-miR-4478, hsa-miR-490-5p, hsa-miR-7110-3p, hsa-miR-520e-3p, hsa-miR-20b-5p, hsa-miR-520a-3p, hsa-miR-5011-5p, hsa-miR-6504-3p, hsa-miR-6795-5p, hsa-miR-7111-5p, hsa-miR-7106-5p, hsa-miR-605-5p, hsa-miR-6818-3p, hsa-miR-3689b-3p, hsa-miR-4269, hsa-miR-6731-5p,
hsa-miR-26b-5p, hsa-miR-6165, hsa-miR-30c-1-3p, hsa-miR-20a-5p, hsa-miR-3689c, hsa-miR-5093, hsa-miR-98-5p, hsa-miR-6853-5p, hsa-miR-128-3p, hsa-miR-4753-3p, hsa-miR-4722-5p, hsa-miR-1236-3p, hsa-miR-4723-5p, hsa-miR-30c-2-3p, hsa-miR-24-3p, hsa-miR-454-5p, hsa-miR-3929, hsa-miR-7977, hsa-miR-3202, hsa-miR-520c-3p, hsa-miR-887-5p, hsa-miR-1277-5p, hsa-miR-6776-5p, hsa-miR-449b-5p, hsa-miR-942-5p,
hsa-miR-6856-5p, hsa-miR-520b-3p, hsa-miR-592, hsa-miR-4659b-3p, hsa-miR-106b-5p, hsa-miR-181a-5p, hsa-miR-4778-3p, hsa-miR-3688-3p, hsa-miR-7113-5p, hsa-miR-182-5p, hsa-miR-302d-3p, hsa-miR-125a-5p, hsa-miR-4775, hsa-miR-6791-5p, hsa-miR-6837-5p, hsa-miR-4514, hsa-miR-3913-5p, hsa-miR-1271-5p, hsa-miR-766-5p, hsa-miR-518a-5p, hsa-miR-5089-5p, hsa-miR-23a-3p, hsa-miR-372-3p, hsa-miR-6742-3p, hsa-miR-5589-5p,
hsa-miR-302b-3p, hsa-miR-17-5p, hsa-miR-3126-5p, hsa-miR-214-3p, hsa-miR-1199-5p, hsa-miR-4768-5p, hsa-miR-6825-5p, hsa-miR-6515-3p, hsa-miR-4438, hsa-miR-3667-5p, hsa-miR-6754-5p, hsa-miR-7151-3p, hsa-miR-6788-5p, hsa-miR-6513-5p, hsa-miR-6849-3p, hsa-miR-124-3p, hsa-miR-190a-3p, hsa-miR-96-5p, hsa-miR-4434, hsa-miR-542-3p, hsa-miR-1228-3p, hsa-miR-4728-5p, hsa-miR-195-5p, hsa-miR-6736-5p, hsa-miR-590-3p,
hsa-miR-93-5p, hsa-miR-4739, hsa-miR-30b-3p, hsa-miR-4663, hsa-miR-21-5p, hsa-miR-383-3p, hsa-miR-1249-5p, hsa-miR-1265, hsa-miR-3175, hsa-miR-4735-5p, hsa-miR-7703, hsa-miR-6798-5p, hsa-miR-186-3p, hsa-miR-6506-5p, hsa-miR-450a-1-3p, hsa-miR-181c-5p, hsa-miR-146a-5p, hsa-miR-4692, hsa-miR-34a-5p, hsa-miR-373-3p, hsa-miR-7845-5p, hsa-miR-1273h-5p, hsa-miR-7850-5p, hsa-miR-6751-3p, hsa-miR-92a-3p,
hsa-miR-6884-5p, hsa-miR-5010-3p, hsa-miR-1262, hsa-miR-6715b-5p, hsa-miR-6817-3p, hsa-miR-6875-5p, hsa-miR-6760-5p, hsa-miR-526b-3p, hsa-miR-149-3p, hsa-miR-6895-3p, hsa-miR-449a, hsa-miR-4726-5p, hsa-miR-424-3p, hsa-miR-215-5p, hsa-miR-495-3p, hsa-miR-4793-3p, hsa-miR-4270, hsa-miR-520h, hsa-miR-4441, hsa-miR-27b-3p, hsa-miR-106a-5p, hsa-miR-4784, hsa-miR-335-5p, hsa-let-7f-5p, hsa-miR-8085,
hsa-miR-302c-3p, hsa-miR-3150b-3p, hsa-miR-6720-5p, hsa-miR-6508-3p, hsa-miR-302a-3p, hsa-miR-520g-3p, hsa-miR-181d-5p, hsa-miR-302e, hsa-miR-548ao-3p, hsa-miR-512-3p, hsa-miR-6887-5p, hsa-miR-34c-5p, hsa-miR-5698, hsa-miR-135b-3p, hsa-miR-520d-3p, hsa-miR-4756-5p, hsa-miR-2681-3p, hsa-miR-4659a-3p, hsa-miR-6770-5p, hsa-miR-148b-3p, hsa-miR-485-5p, hsa-miR-6807-5p, hsa-miR-6079, hsa-miR-6779-5p, hsa-miR-5703,
hsa-miR-6797-5p, hsa-miR-4701-3p, hsa-let-7g-3p, hsa-miR-223-3p, hsa-miR-6077, hsa-miR-2277-3p, hsa-miR-4742-5p, hsa-miR-625-5p, hsa-miR-6799-5p, hsa-miR-2278, hsa-miR-766-3p, hsa-miR-181b-5p, hsa-miR-508-5p, hsa-miR-4292, hsa-miR-1-3p, hsa-miR-192-5p, hsa-miR-3976, hsa-miR-4711-3p, hsa-miR-4797-5p, hsa-miR-6883-5p, hsa-miR-6512-3p, hsa-miR-4716-3p, hsa-miR-206, hsa-miR-6870-5p, hsa-miR-155-5p,
hsa-miR-6833-3p, hsa-miR-6758-5p, hsa-miR-130b-5p, hsa-miR-593-3p, hsa-miR-6785-5p, hsa-miR-7152-3p, hsa-miR-4533, hsa-miR-744-5p, hsa-miR-4764-5p, hsa-miR-4516, hsa-miR-4685-5p, hsa-miR-25-3p, hsa-miR-1321, hsa-miR-548au-3p, hsa-miR-4798-3p, hsa-miR-519d-3p, hsa-miR-4308, hsa-miR-6873-3p, hsa-miR-665, hsa-miR-4640-5p
